Organism: Homo sapiens
Source: Harmonizome dataset Pathway Commons Protein-Protein Interactions
Set type: interacting protein
Association: protein-protein associations from low-throughput or high-throughput protein-protein interaction data
Measurement: association by data aggregation

Genes (78):
ABLIM3 ADD3 AHNAK ARHGEF6 ARHGEF7 BCLAF1 BUD13 CAMK2G CILK1 CREB3 CTNNA1 CTNNB1 CTNND1 CTTN DDX21 DDX3X DDX51 DKC1 DTX3L DYRK1B EXOSC9 FIP1L1 GFPT1 GTF3C2 HACD3
HNF4A HSP90AA1 HSP90AB1 ILF3 IQSEC1 JCAD JUP LAD1 LARP7 LIMA1 LMNA LMNB1 LMNB2 LSR LYN LZTS2 MARVELD2 MATR3 MCM2 MCM4 MCM6 MCM7 MIOS MYO1C NOP2
NOP56 NUP88 PKP2 PKP3 PLEC PPAN PPP1R12A PRKCD PRPF3 RBM14 RBM39 RGS7 RSRC2 SDAD1 SIPA1L1 SNTB2 SNW1 ST6GAL2 STT3B THRAP3 TTC7A UBC USP39 UTP18 WDR43
XRN2 ZC3H18 ZNF185

Gene set: ALG3
ALG3, alpha-1,3- mannosyltransferase. This gene encodes a member of the ALG3 family. The encoded protein catalyses the addition of the first dol-P-Man derived mannose in an alpha 1,3 linkage to Man5GlcNAc2-PP-Dol. Defects in this gene have been associated with congenital disorder of glycosylation type Id (CDG-Id) characterized by abnormal N-glycosylation. Multiple transcript variants encoding different isoforms have been found for this gene. [provided by RefSeq, Nov 2008] (NCBI Entrez Gene Database, 10195)
Link: http://www.ncbi.nlm.nih.gov/gene/10195
